# SPINT1-AS1 (SPINT1 antisense RNA 1)

Organism: Homo sapiens
Source: LncTarD

Negatively regulated targets (1):
- SPINT1 (serine peptidase inhibitor, Kunitz type 1): Colorectal cancer, prognosis(-);cancer progression(+); PMID 30022840
